Organism: Mus musculus
Source: MSigDB 2026.2.Mm, GO biological process

Members (38):
- Alad (aminolevulinate, delta-, dehydratase)
- Aqp9 (aquaporin 9)
- As3mt (arsenite methyltransferase)
- Atg7 (autophagy related 7)
- Cpox (coproporphyrinogen oxidase)
- Cyp1a1 (cytochrome P450, family 1, subfamily a, polypeptide 1)
- Daxx (Fas death domain-associated protein)
- Ddx3x (DEAD box helicase 3, X-linked)
- Dhx36 (DEAH-box helicase 36)
- Gclc (glutamate-cysteine ligase, catalytic subunit)
- Gstk1 (glutathione S-transferase kappa 1)
- Gsto1 (glutathione S-transferase omega 1)
- Gsto2 (glutathione S-transferase omega 2)
- Hmox1 (heme oxygenase 1)
- Hnrnpa1 (heterogeneous nuclear ribonucleoprotein A1)
- Hsf1 (heat shock factor 1)
- Ifng (interferon gamma)
- Lonrf2 (LON peptidase N-terminal domain and ring finger 2)
- Mapk13 (mitogen-activated protein kinase 13)
- Mapt (microtubule-associated protein tau)
- Mknk2 (MAP kinase-interacting serine/threonine kinase 2)
- Nefh (neurofilament, heavy polypeptide)
- Nefl (neurofilament, light polypeptide)
- Nfe2l2 (nuclear factor, erythroid derived 2, like 2)
- Nr3c1 (nuclear receptor subfamily 3, group C, member 1)
- Ppif (peptidylprolyl isomerase F (cyclophilin F))
- Rbm4 (RNA binding motif protein 4)
- Rnf4 (ring finger protein 4)
- Serpinf1 (serine (or cysteine) peptidase inhibitor, clade F, member 1)
- Slc38a2 (solute carrier family 38, member 2)
- Slc4a1 (solute carrier family 4 (anion exchanger), member 1)
- Ube2d2b (ubiquitin-conjugating enzyme E2D 2B)
- Ugt1a1 (UDP glucuronosyltransferase 1 family, polypeptide A1)
- Uros (uroporphyrinogen III synthase)
- Vcp (valosin containing protein)
- Zc3h12a (zinc finger CCCH type containing 12A)
- Zfand1 (zinc finger, AN1-type domain 1)
- Zfand2a (zinc finger, AN1-type domain 2A)

Gene list: GOBP_RESPONSE_TO_ARSENIC_CONTAINING_SUBSTANCE
response to arsenic-containing substance
Exact source: GO:0046685
